ETV5
Homo sapiens, Harmonizome dataset Pathway Commons Protein-Protein Interactions

ets variant 5.  (NCBI Entrez Gene Database, 2119)

Link: http://www.ncbi.nlm.nih.gov/gene/2119
Set type: interacting protein
Association: protein-protein associations from low-throughput or high-throughput protein-protein interaction data
Measurement: association by data aggregation

Genes (141):
ACIN1, ADNP, AGPS, AIFM1, AKAP8, AKAP8L, AMH, APP, AR, ATAD2, ATG2B, ATP2A3, BAG2, BAZ1B, BCLAF1, BDH1, BRCA1, CAD, CALU, CCR5, CCT3, CCT4, CEBPZ, CISH, CLPB,
COP1, CPT1A, CYP3A5, DDX20, DDX27, DHRS7, DICER1, DKC1, DNAJA1, DNAJA2, DNAJA3, DNAJB11, DNAJB2, DNAJB6, DNTTIP2, EBNA1BP2, ELAVL1, ERLIN2, GCFC2, GCN1, GEMIN2, GEMIN4, H1-10, H3C2, HDAC11,
HEATR1, HHIP, HJURP, HOXD9, HSD17B12, HUWE1, IGF2BP3, IK, IKZF1, KDM1A, LRRK2, MAIP1, MCCC2, MDN1, MLF2, MSH6, MYCBP2, NDUFA10, NOP2, NOP56, NRF1, NUP133, NUP153, NUP85, NUP93,
NUP98, OBI1, PAXBP1, PDCD11, PES1, PHIP, PML, PNN, POLR2A, POLR2B, PPAN, PPP6R1, PPP6R3, PRKACA, PRKDC, PRPF6, RB1, RBM12B-AS1, RBM14, RBM22, RBM28, RBM34, RCN1, RCN2, RCOR2,
RIF1, RRP12, RUNX1, SEC16A, SEZ6L2, SF3A1, SF3B2, SLC22A2, SLC25A42, SMC1A, SMC3, SMC4, SMN2, SNW1, SON, SRRM2, STAG1, SUGT1, SUMO2, SYNE2, TFIP11, THRAP3, TTC27, TTF2, UBC,
UBR5, UTP14A, UTP18, UTP4, UTP6, WDR33, WDR36, WDR74, WRNIP1, XAB2, YBX2, YBX3, YLPM1, ZFR, ZMYM2, ZNF326
